Organism: Rattus norvegicus
Source: Gene Ontology annotations
Aspect: biological process
Evidence codes: IEA electronic annotation; ISO sequence orthology

Genes annotated directly (1):
- Hccs (holocytochrome c synthase): involved in, IEA; ISO

GO term: cytochrome c biosynthetic process
The chemical reactions and pathways resulting in the formation of cytochrome c.
Identifier: GO:1903607
Synonyms: cytochrome c anabolism; cytochrome c biosynthesis; cytochrome c formation; cytochrome c synthesis
Parent terms: is a cytochrome biosynthetic process; is a cytochrome c metabolic process
